Kinase: RET (ret proto-oncogene)
Organism: Homo sapiens
Source: KEA3, PTMsigDB library
Content: substrates from PTMsigDB

Substrates (14):
- RET (ret proto-oncogene)
- PDPK1 (3-phosphoinositide dependent protein kinase 1)
- PTK2 (protein tyrosine kinase 2)
- DOK1 (docking protein 1)
- MAPK14 (mitogen-activated protein kinase 14)
- MAPK3 (mitogen-activated protein kinase 3)
- MAPK1 (mitogen-activated protein kinase 1)
- MAPK9 (mitogen-activated protein kinase 9)
- AFAP1L2 (actin filament associated protein 1 like 2)
- PIK3R1 (phosphoinositide-3-kinase regulatory subunit 1)
- PLCG1 (phospholipase C gamma 1)
- MAPK8 (mitogen-activated protein kinase 8)
- AKT1 (AKT serine/threonine kinase 1)
- ATF4 (activating transcription factor 4)
